Organism: Mus musculus (genes given as human orthologs)
Source: Harmonizome dataset MPO Gene-Phenotype Associations
Set type: phenotype
Association: gene-phenotype associations from phenotyping studies of knockout mice
Measurement: association by various assays depending on phenotype

Genes (38):
AMH, AMHR2, AR, ASPM, BCL2L2, BMP8B, CDK4, CDKN1B, CDKN2C, CLCN2, CNOT7, CYP19A1, DHH, DMRT1, E2F6, EGR4, FANCA, FANCG, FANCM, ING2, KIF18A, KIT, KITLG, LHCGR, MAP7,
MEN1, NR0B1, NR5A1, PATZ1, PTDSS2, SAFB, SIX5, STAR, SULT1E1, TAF4B, WWOX, XPA, ZBTB16

Gene list: testicular hyperplasia
overdevelopment or increased size, usually due an increased number of cells in the testes (Mammalian Phenotype Ontology, MP_0001149)
Link: http://www.informatics.jax.org/searches/Phat.cgi?id=MP:0001149
